# ZNF831 (zinc finger protein 831)

Organism: Homo sapiens
Source: ChEA3 tissue library, all tissues
Content: genes co-expressed with the factor in samples of this tissue

Co-expressed genes (300):
PZP ZNF276 NPY4R RAB26 TIGD5 WFIKKN1 MSLNL DNASE1L2 FZR1 NPY4R2 ZNF446 SPSB2 ACP4 CSNK1D P2RY11 CTB-60B18.10 MAP3K12 MCCD1 NLRC5 RTEL1-TNFRSF6B RECQL4 TAS1R3 DMPK KAZALD1 OR6L2P
PEX39 RNF225 CIMAP1A B3GALT4 PDE4D GGCX EME2 LENEP ZNF646 AC004980.7 E4F1 MCRIP2 IKZF1 CPS1 JMJD8 FSCN2 TRIM41 ST3GAL2 GPR179 ZNF79 ZNF324 RHOF GGA3 BEST1 TMEM120B
CIMAP1B NTN3 KRT8P29 PTPRC SLFNL1 AKNA UBASH3A RCE1 ETS1 AJM1 LRRC24 DNAAF8 ZNFX1 FOXD4L4 GVINP1 RAB11FIP3 BRICD5 RABL6 RXFP4 TMC5 HEXIM1 ARHGAP45 ACAP1 RASA3 SIK1
CICP16 TFAP2A ATM RABGGTB SUN2 GIMAP5 TCF7 GRK6 PIK3IP1 DOCK8 IL7R DGKA ITK MFSD12 FYB1 ARHGEF18 ZAP70 PRR25 BRD9 AC013264.1 IFFO1 TMEM184A RIPOR2 CYTH1 ANTKMT
PRKCH RP11-460I13.6 SGK1 ARHGDIA HSD17B1P1 MC1R TBC1D10C BCL2A1 WIPF1 CH507-42P11.8 CD3E NLRC3 GSTT1 CTB-133G6.1 CARD11 HAGHL LRFN4 CRTC3 ARHGEF1 CD28 DNAH17 TMC6 FREY1 AKR7A2P1 APBB1IP
CCDC88C FCMR CTU2 CD6 TMC8 SLC33A2 CFAP410 PRSS56 RNF224 PRSS53 MRNIP MSH4 COX20 RBL2 RASSF5 GLI4 RP11-1094M14.8 ITGAL STK4 IL10RA BTN3A1 RASGRP2 TXNIP RP11-69H7.2 CCDC57
ARHGAP30 PCED1B DNHD1 GZMM CDC42SE1 ABCA7 PSTPIP1 CD247 PPP1R15B TAGAP SELPLG TRAF3IP3 CD5 ZNF740 ARFGAP2 RNF213 JAK3 SPOCK2 EMG1 RNF166 EVL GIPC3 ENOSF1 DENND2D RP11-551L14.7
NQO2 KLF2 DBNL OR7E148P PIK3CD MLLT6 DENND1C CORO1A CACTIN FMNL1 C20orf204 CXCR5 HLA-E ZNF687 PAQR4 RASAL3 PLK2 LCP1 C4BPB CUL9 ANKRD44 ADCY7 TLCD1 DOCK10 MAP3K1
TRAPPC14 RRP7A CA15P1 TRAT1 IL16 DUS1L RP13-39P12.2 BTG1 JAK1 TMEM63A TRAPPC10 FGD3 LAMA1 CGB7 SLFN5 IKZF3 ADGRE5 TSSK5P TEX2 DEF6 TMPRSS9 UFSP1 HPDL MZF1 P2RX2
FAM53B CTD-2207O23.3 PTGER1 PPM1M FOXD4L3 E2F3P1 SLC7A6 NLRP1 SSH2 CYLD JADE2 BMP2 RBM15 KRT87P DOCK11 BAG1 SEMA4D SGSH LZTR1 PSD4 STEAP4 AKAP13 SLC27A1 SMAD6 AC006014.8
AVPR2 SMCR8 LIMD2 GPSM3 HCLS1 ARHGAP25 SP140 ACBD4 KRT8P42 RASGRP1 GIMAP4 IL9RP3 SFI1 TRABD2A SIGIRR CASP8 SEPTIN1 HECA THEMIS CARD14 KLF13 TRANK1 GMPPB CTD-2521M24.13 GIMAP1-GIMAP5
SLC16A6 GRAPL INPP4A RHOV CARMIL2 SENP3-EIF4A1 ZBTB45P2 WASH5P DOCK2 NUTM2G ARHGAP4 CHRNG S1PR1 FYN SLC34A3 P2RY8 JRK RESF1 WAS SORL1 STAT5B KBTBD4 ARHGAP9 BTN3A3 CCDC88B
